INSL3 (Homo sapiens): relations recorded in curated interaction databases

INSL3 interacts with ADRM1 (BioGRID) [PMID 33961781]; ARPC4 (BioGRID) [PMID 33961781]; C12orf57 (IntAct/BioGRID) [PMID 32296183]; CHAF1B (IntAct/BioGRID) [PMID 26186194, 28514442, 33961781]; FAM163A (BioGRID) [PMID 33961781]; FBXO2 (BioGRID) [PMID 33961781]; GAPDHS (IntAct/BioGRID) [PMID 26186194, 28514442, 33961781]; HSPA5 (BioGRID) [PMID 33961781]; IREB2 (IntAct/BioGRID) [PMID 26186194, 28514442, 33961781]; MBD2 (BioGRID) [PMID 33961781]; MBD3 (BioGRID) [PMID 26186194, 33961781]; MTERF4 (IntAct/BioGRID) [PMID 26186194, 28514442, 33961781]; NSUN4 (IntAct/BioGRID) [PMID 26186194, 28514442, 33961781]; RNF123 (IntAct/BioGRID) [PMID 26186194, 28514442, 33961781]; RXFP2 (BioGRID/HPRD) [PMID 12114498]; UBAC1 (IntAct/BioGRID) [PMID 26186194, 28514442, 33961781].